# GO0007019 microtubule depolymerization

Organism: Mus musculus
Source: miEAA, miRWalk GO mature

microRNAs (2):
- mmu-miR-9-5p
- mmu-miR-124-3p
